Organism: Bos taurus
Source: Gene Ontology annotations
Aspect: molecular function
Evidence codes: IBA biological aspect of ancestor; IEA electronic annotation; ISS sequence or structural similarity

Genes annotated directly (6):
- MTM1 (myotubularin 1): enables, ISS; IBA; IEA
- MTMR2 (myotubularin related protein 2): enables, ISS; IBA; IEA
- MTMR6 (myotubularin related protein 6): enables, IBA
- MTMR8 (myotubularin related protein 8): enables, IBA
- SACM1L: enables, IEA; ISS
- SYNJ1 (synaptojanin 1): enables, ISS; IEA

Genes annotated directly: enables, IEA (5):
MTMR1 MTMR14 MTMR3 MTMR4 PTEN

GO term: phosphatidylinositol-3-phosphate phosphatase activity
Catalysis of the reaction: 1-phosphatidyl-1D-myo-inositol 3-phosphate + H2O = 1-phosphatidyl-1D-myo-inositol + phosphate.
Identifier: GO:0004438
Synonyms: phosphatidylinositol-3-phosphatase activity
Parent terms: is a phosphatidylinositol monophosphate phosphatase activity
